# Stargardt disease 1

Organism: Homo sapiens
Source: Alliance of Genome Resources disease annotations
Evidence codes: IAGP association of genotype and phenotype; IDA direct assay

A stargardt disease that is characterized by juvenile-onset macular dystrophy with rapid central visual impairment, progressive bilateral atrophy of the foveal retinal pigment epithelium, and the frequent appearance of yellowish flecks, defined as lipofuscin deposits, around the macula and/or in the central and near-peripheral areas of the retina and has material basis in homozygous or compound heterozygous mutation in the ABCA4 gene on chromosome 1p22.

Associated genes (1):
- ABCA4 (ATP binding cassette subfamily A member 4): implicated, IAGP PMID:22328824; IAGP PMID:24342785; IDA PMID:18463687; 1 more

Identifier: DOID:0061241
Synonyms: Macular dystrophy with flecks type 1; SEVERE EARLY-CHILDHOOD-ONSET RETINAL DYSTROPHY; Stargardt disease, recessive; STGD1
Parent terms: is a autosomal recessive disease; is a Stargardt disease; is a Retinal Dystrophy, Early Onset Severe
